Organism: Homo sapiens
Source: ChEA3 tissue library, adipose
Content: genes co-expressed with the factor in samples of this tissue

Co-expressed genes (300):
MAGEA2, CYP2S1, MAGEA10, RP11-402P6.12, SAGE1, PASD1, MRPL45P1, EEF1A2, CT45A10, VENTXP5, NR1H4, NKX2-4, HS6ST3, PRAME, CT45A5, MAGEA3, MAGEC1, MAGEA12, HOMER2P1, CD44, CSAG1, MAGEA11, CSAG4, DLK1, FAM133A,
TPTE, ENPP7, MAGEC2, KRT86, IGHVII-44-2, CSAG2, TYRP1, MAGEA6, GAGE12F, GAGE12G, MCIDAS, TP53TG3C, TUFMP1, MAGEA1, FBXL21P, PIEZO2, CTD-2134P3.2, SLC27A6, CT83, PRDM13, PAGE1, GAGE12C, GAGE12D, TSPY5P, AC133551.1,
GAGE2A, STRA6, MAGEA2B, DSCR8, DGAT2L7P, FAM8A2P, EN2, CH17-53B9.2, KRT81, CT45A1, FOXR2, IGHV7-40, MEIOB, DSCR4, NKX2-6, CIMIP2C, GAGE2E, GAGE1, RP11-215A19.2, MAGEA5P, GAGE13, PPM1E, NEUROG2, TAS2R38, RP11-341D18.2,
CYP26A1, IGHVII-33-1, TMEM82, CT45A3, RP11-570J4.1, NLRP4, CXorf49, CXorf49B, NXF2, CFHR4, SSX6P, TRPA1, NF1P10, CACNG6, TEX13C, TOX2, HTR7, NPBWR1, COLEC10, NEFH, CELSR1, ETV4, TNFSF11, PLEKHG4B, IGHV3-41,
MGAT5B, IGHV3-47, IGHVIII-38-1, GABRA2, SPANXD, MDK, ABCC4, IGHV3-38, NFYAP1, GAGE12J, L1CAM, SLC25A24P2, XAGE1A, DRD2, GTSF1, CH17-60O17.1, C1QL1, RP11-462H3.2, C4B_2, HS6ST2, RP11-114H23.3, BAGE5, RP11-167P23.2, UGT3A2, ACY3,
TFAP2A, HPS3, TDRD9, CACNG7, RP11-540B6.3, RP11-408E5.4, IL6ST, LZTS1, NPTX1, COX6CP13, GDF1, AC103563.4, ASNSP1, BAGE2, PKM, DNER, ARL14EPL, FZD9, SPANXB1, HYOU1, CFAP77, ITGA3, RAC1P9, RP11-313M3.1, GBX1,
CCNJL, GAPDHP14, HTR2C, HSPA5, SPANXA1, SPANXA2, CT45A8, SEPTIN4, CSAG3, STMN3, OSMR, ITGA2, SPANXC, LYPD6B, RXFP3, HSPA9, KCNH3, ADGRE1, RP1-273G13.2, BAZ1B, SEL1L3, GAGE10, OR52E6, ALX4, PDZD4,
GABRA3, CH17-60O17.11, IGHVII-44-2D, MAP3K9, KRT8P7, NBPF6, CLPSL2, IGHV3-36, HOXD13, AC005336.5, RP11-540B6.2, HERC2P10, CT45A9, TGM2, GALNT9, FAM169A, B3GNT3, RPS6P8, FTLP12, AC103563.3, TP53TG3F, VANGL2, IGSF3, CTBP2P1, DLL3,
SYNGR3, IGLON5, RP11-402P6.13, OOEP, HSP90AB1, TUBA3C, RP11-811I15.1, RHOBTB3, NOX3, DUX4L35, PDIA4, RNF212, PRNP, GRAMD4P4, KRT8P30, MED15P1, CHGB, C1QL4, AC103563.2, NBPF4, FLNA, F7, CBX2, APOBEC3F, HLA-A,
CNNM1, BPIFA2, RNF24, ENO1, TERT, F12, HPCAL1, OR51B4, NPY, HOXC13, SELENOV, CDH13, ADRA1D, TMX4, RP11-34H11.3, DNAAF3, GZMM, RP11-305F5.2, POU4F1, APOBEC3G, SSX9P, IGHV1-45, DLK2, RP11-810K23.7, WNT6,
AB019438.66, IGHV3-33-2, AP003385.2, TM9SF2, CCNO, AGRN, HOXB9, NOTUM, ICAM5, PLAAT4, CERS1, ESX1, AHCYP8, DNAH2, CT47A7, NSUN7, GANAB, QRFPR, INAVA, RP11-589M2.1, DLX4, CT55, ZNF853, TEX19, TES,
TCAM1P, HCN2, ANKRD63, CCDC144NL, OR10H5, GTF2IP6, DZIP1, RP3-407E4.4, RP11-411G2.1, SSU72P1, CEACAM18, GBX2, DNAJC3, RMI2, FOXRED2, CTC-422A18.2, RPSAP46, HLA-DRB9, DUSP9, MAP7D2, DHDH, VAT1L, MAJIN, NECTIN1, POTEA

Transcription factor: LHX1 (LIM homeobox 1)
